Retinal Dystrophy and Microvillus Inclusion Disease
Homo sapiens, Rat Genome Database disease ontology annotations

Characterized by early-onset severe retinal dystrophy in association with intractable congenital diarrhea requiring total parenteral nutrition (TPN). Caused by homozygous mutation in the STX3 gene on chromosome 11q12. (OMIM)

Identifier: DOID:9008564
Synonyms: RDMVID
Parent terms: is a microvillus inclusion disease; is a fundus dystrophy
Evidence codes: IAGP association of genotype and phenotype

Genes annotated directly (1):
- STX3 (syntaxin 3): IAGP from ClinVar; IAGP from OMIM
